Organism: Mus musculus
Source: Mouse Genome Informatics, Mammalian Phenotype annotations of single-gene genotypes

Genes whose perturbation gives this phenotype (2):
- Lhcgr (luteinizing hormone/choriogonadotropin receptor): Lhcgr<tm1.1Pnara>/Lhcgr<+> PMID:23861372
- Ar (androgen receptor): Ar<tm4(AR)Dmr>/Ar<+> PMID:16981011

Phenotype: increased urine major urinary protein level
increased amount in the urine of a family of alpha2-microglobulin-related liver secretory proteins that comprise a major protein component of mouse urine
Identifier: MP:0011533
Synonyms: increased urine MUP level
Parent terms: is a increased urine protein level
